Set: PMC3139189__F1
Species: Homo sapiens
Database: Harmonizome dataset PFOCR Pathway Figure Associations 2024
Description: Intrinsic pathway of apoptosis (Pathway Figure Optical Character Recognition, )
Study: PMC3139189
Link: https://pfocr.wikipathways.org/figures/PMC3139189__F1.html
Set type: pathway
Association: protein-pathway associations extracted from figures in published literature
Measurement: association by literature curation

Genes (7):
BIK, DIABLO, CAD, BAD, BOK, BMF, BAX
